Organism: Homo sapiens
Source: Enrichr library PFOCR Pathways 2023
Set type: genes read from a pathway figure of a published paper
Resource: https://pfocr.wikipathways.org/

Genes (26):
AR CD14 CD19 CD2 CD22 CD24 CD33 CD34 CD36 CD37 CD38 CD4 CD40 CD44 CD7 CD9 EPO EPOR IL2 IL3 IL4 IL6 IL7 IL9R TNF
TPO

Set: PMC3382204 F6
Study: PMC3382204
